Organism: Drosophila melanogaster
Source: TFLink, small- and large-scale evidence

Targets (10):
Or98a Or19a Asator dati gw Or67c RpS3A Or7a Or59b Sox102F

Transcription factor: acj6 (abnormal chemosensory jump 6)
